Organism: Mus musculus
Source: miEAA, GO Annotations indirect mature

microRNAs (12):
mmu-miR-466q mmu-miR-211-5p mmu-miR-343 mmu-miR-466f-3p mmu-miR-669c-3p mmu-miR-717 mmu-miR-467f mmu-miR-362-3p mmu-miR-329-3p mmu-miR-694 mmu-miR-204-5p mmu-miR-3097-3p

microRNA set: regulation of protein polyubiquitination (GO:1902914)
